GO term: biological_process
Species: Bos taurus
Database: Gene Ontology annotations
Description: A biological process is the execution of a genetically-encoded biological module or program. It consists of all the steps required to achieve the specific biological objective of the module. A biological process is accomplished by a particular set of molecular functions carried out by specific gene products (or macromolecular complexes), often in a highly regulated manner and in a particular temporal sequence.
Identifier: GO:0008150
Synonyms: biological process; physiological process
Child terms with annotated genes: immune system process (1109); cellular process (13204); viral process (77); reproductive process (611); multicellular organismal process (3644); developmental process (2612); growth (100); locomotion (210); homeostatic process (766); pigmentation (37); biological process involved in interspecies interaction between organisms (736); rhythmic process (93); response to stimulus (5727); localization (3175); biological process involved in intraspecies interaction between organisms (18); biological regulation (9640); detoxification (107)
Aspect: biological process
Further genes annotated only to more specific terms: 15899
Evidence codes: IEA electronic annotation; ND no data

Genes annotated directly (2):
- MIR105A (microRNA mir-105a): involved in, IEA
- MIR105B (microRNA mir-105b): involved in, IEA

Genes annotated directly: involved in, ND (10):
BLCAP C9H6orf163 CDPF1 ETFRF1 FAM13A FLYWCH2 METTL9 RTF2 TMA7 TP53I11

Complexes and other annotated entities (1):
- Bta-Mir-105-P2_pre stem-loop: involved in, IEA
